Organism: Homo sapiens
Source: miEAA, GO Annotations indirect mature

microRNAs (31):
hsa-miR-30a-5p, hsa-miR-6855-5p, hsa-miR-4691-5p, hsa-miR-2116-3p, hsa-miR-6875-3p, hsa-miR-6792-3p, hsa-miR-4757-5p, hsa-miR-6829-3p, hsa-let-7b-5p, hsa-miR-4778-3p, hsa-miR-4733-3p, hsa-miR-155-5p, hsa-miR-492, hsa-miR-3922-3p, hsa-miR-6890-5p, hsa-miR-193b-5p, hsa-miR-631, hsa-miR-877-3p, hsa-miR-1281, hsa-miR-6744-3p, hsa-miR-3170, hsa-miR-6749-3p, hsa-miR-6881-3p, hsa-miR-16-5p, hsa-miR-5193,
hsa-miR-660-3p, hsa-miR-3661, hsa-miR-6791-3p, hsa-miR-6878-3p, hsa-miR-3176, hsa-miR-124-3p

microRNA set: asparagine transmembrane transport (GO:1903713)
